GTF2IRD1 (GTF2I repeat domain containing 1)
Homo sapiens, ChEA3, ARCHS4 co-expression library

Content: the 300 genes whose expression follows the factor's most closely across public RNA-seq samples

Co-expressed genes (300):
SPIRE2, WIPF1, LCP1, ARHGAP30, RILPL1, PLEKHH3, HCLS1, RAC2, CORO1A, DOCK2, ZBTB8B, PPP1R13L, PLCD3, GPSM3, ZNF793, ZNF556, ARHGAP45, LAPTM5, CD53, IKZF1, PTK2B, WAS, PAK4, LSP1, ZBTB8A,
PTPN6, TACC2, TLCD2, TRIM72, FLI1, RASGRP2, ICAM3, LIMD2, MSN, SASH3, HLA-E, HCAR1, HLA-A, OAZ1, ACTR2, PLXNA3, ZNF713, FAM221A, WDR90, GRK2, ITGB2, TSLIG3C, CSK, KCNAB2, FBXL18,
FMNL1, PARVG, KLF13, SMAP2, CTSS, HLA-B, CMTM6, NCF2, SLC35E3, TRIM73, EVI2B, LCP2, CA5A, TRANK1, NOS1, PCGF2, DEF6, DRAXIN, EFHD2, MYO1G, IL16, LINC02210, HERC2P5, RASAL3, SUN2,
HERC2P8, FGR, PLPP2, PLCB2, RNFT2, SACK1H, SOX13, MBNL1, CD37, ZNF774, TMEM266, ZNF785, FAM227A, NCOA4, CSNK1E, HCK, LYN, PIK3CD, SMARCA4, NCF4, PSPN, ARHGAP4, RIN3, S1PR4, FERMT3,
TBC1D10C, AKNA, LAMA5, RASSF5, GMIP, CYTH1, ENTREP3, IFT22, GTF2IRD2, ZNF554, DOCK8, RPS6KA1, CYBA, TAP1, TCF23, ACTR3, IQANK1, NPFFR1, TONSL, CPT1C, EPN1, CASP1, ARRB2, SELL, XPNPEP3,
GNAI2, ZNF445, WTIP, ZNF8, DOK3, RDH13, CD48, STK10, NMNAT1, ARPIN, RGS14, SPI1, NXN, ZNF532, ABTB1, TXNIP, FGD3, ITGA4, PPP1R18, ADGRE5, DLG5, IRGQ, PDE4C, PTPRC, RASSF3,
ARHGEF1, CNKSR3, ARPC5, STAT6, CBFA2T2, GOLGA2P7, ZNF850, MYO1F, SLC36A2, RASSF2, GJC1, TLR8, PRKCB, FYB1, TMC8, OPA3, EMB, ZNF382, LGALS9, ITM2B, CHAF1B, BTK, NDUFV3, GRK6, ZNF665,
BTN3A1, OSTF1, PROSER3, PKD1L2, PCDHGA6, TMEM184A, CACNB3, SH2D3A, ZNF674, APBB1IP, ZNF70, PRR19, MPEG1, ZNF891, TRPM4, GIMAP8, PLEKHO2, ETS1, KIR3DX1, IL10RA, MCL1, RHOG, TNFRSF14, TFAP4, JAML,
MNDA, TLR4, ADGRD2, CFP, KIAA1549, CCDC120, ARPC1B, TYRO3, ARAP1, ITGAL, TAGLN2, ADAM8, RGS19, CEP89, CLCN2, CCND3, ACBD7, CLEC12A, PFN1, NCF1C, ATP1A4, CYTH4, TAP2, TNFRSF1B, SYK,
ZNF320, SPEG, MORN3, P3H4, FUT2, MRPS17P1, SLC9A4, SACK1F, DISP2, POLR2J3, SIPA1, FAM78A, ARHGDIB, DENND1C, HSD17B11, DDR1, HYKK, TLN1, SRGN, PCDHA9, ATP2A3, PTPRCAP, ARPC4, MCF2L2, DPEP2,
PHF21B, CATSPERG, PTK6, CCNB3P1, CHRNA7, GLIPR2, ZNF587, ELOCP33, ERAP1, CARD14, MYD88, KLF2, LYPD5, ARHGAP25, FN3K, RASEF, AP4S1, MAP3K3, SH3KBP1, IRF2, KMT5C, APOL3, NCF1B, SCNN1A, GATAD1,
MYLK3, NLRC4, PFKM, CEACAM19, OBSL1, ADAMTSL3, OPHN1, GIMAP4, PCDHA4, MPV17L, NADK, ANKS3, LILRB2, LRRC2, C2CD3, GLT1D1, GIMAP1-GIMAP5, KCTD19, RGMA, PLCXD1, SCAMP4, AACS, PLXNB1, METTL2B, PSMB10
